palmoplantar keratosis
Rattus norvegicus, Rat Genome Database disease ontology annotations

A keratosis characterized by abnormal thickening of the palms and the soles.

Identifier: DOID:3390
Synonyms: Hyperkeratosis Palmaris et Plantaris; Keratosis Palmaris et Plantaris; Palmoplantar Keratoderma; Palmoplantar Keratodermas; palmo-plantar keratodermas; Palmoplantar Keratoses
Parent terms: is a keratosis; is a Genetic Skin Diseases
Child terms with annotated genes: nonepidermolytic palmoplantar keratoderma (11); Bart-Pumphrey syndrome (1); CEDNIK syndrome (2); punctate palmoplantar keratoderma (1); mal de Meleda (2); inflammatory poikiloderma with hair abnormalities and acral keratoses (1); keratosis palmoplantaris striata (3); Vohwinkel syndrome (1); palmoplantar keratoderma-deafness syndrome (2); palmoplantar keratoderma-esophageal carcinoma syndrome (1); Naegeli-Franceschetti-Jadassohn syndrome (1); Schopf-Schulz-Passarge syndrome (1); mutilating palmoplantar keratoderma with periorificial keratotic plaques (3); Papillon-Lefevre disease (1); Keratoderma-Ichthyosis-Deafness Syndrome, Autosomal Recessive (1); Cole Disease (1); Palmoplantar Hyperkeratosis with Squamous Cell Carcinoma of Skin and Sex Reversal (1); Diffuse Palmoplantar Keratoderma (7); Palmoplantar Hyperkeratosis and True Hermaphroditism (1); Keratoderma Palmoplantaris Transgrediens (1); Basaran Yilmaz Syndrome (1); Alopecia Congenita Keratosis Palmoplantaris (1); Congenital Erythroderma with Palmoplantar Keratoderma, Hypotrichosis, and Hyper-IgE (2); Cancer, Alopecia, Pigment Dyscrasia, Onychodystrophy, and Keratoderma (1)
Evidence codes: ISO sequence orthology; ISS sequence or structural similarity

Genes annotated directly (16):
- Wnt10a (Wnt family member 10A): ISO from ClinVar PMID:24449199
- Slurp2 (secreted Ly6/Plaur domain containing 2): ISS from MouseDO
- Krt2 (keratin 2): ISO from ClinVar
- Serpinb7 (serpin family B member 7): ISO from ClinVar PMID:24207119
- Slurp1 (secreted Ly6/Plaur domain containing 1): ISO PMID:11285253; ISO from CTD PMID:25168896
- Dsp (desmoplakin): ISO from ClinVar PMID:11841538
- Gja1 (gap junction protein, alpha 1): ISO PMID:25168385
- Aagab (alpha- and gamma-adaptin binding protein): ISO from CTD PMID:23064416; ISO from ClinVar PMID:25741868
- Tuft1 (tuftelin 1): ISS from MouseDO
- Alox12b (arachidonate 12-lipoxygenase, 12R type): ISO from ClinVar PMID:25741868
- Krt9 (keratin 9): ISO from ClinVar PMID:22262370
- Gjb2 (gap junction protein, beta 2): ISO from CTD PMID:16172043
- Jup (junction plakoglobin): ISO PMID:10902626
- Sack1g (scaffolding CK1 anchoring protein G): ISO from OMIA PMID:10701186
- Slc12a2 (solute carrier family 12 member 2): ISO from ClinVar PMID:25741868
- Dkc1 (dyskerin pseudouridine synthase 1): ISO from ClinVar

Further genes annotated to more specific terms (23):
Aqp5 Ctsc Dsg1 Enpp1 Gjb3 Gjb6 Kank2 Krt1 Krt14 Krt16 Krt6c Ltv1 Mbtps2 Perp Rhbdf2 Rspo1 Sash1 Serpina12 Snap29 Snrnp48 Trpv3 Tuba8 Vps33b
